Organism: Bos taurus
Source: Gene Ontology annotations
Aspect: biological process
Evidence codes: IBA biological aspect of ancestor; IEA electronic annotation

Genes annotated directly (1):
- SLC5A6 (solute carrier family 5 member 6): involved in, IBA; IEA

GO term: pantothenate transmembrane transport
The process in which pantothenate is transported across a membrane. Pantothenate is the anion of pantothenic acid, the amide of beta-alanine and pantoic acid; it is a B complex vitamin that is a constituent of coenzyme A and is distributed ubiquitously in foods.
Identifier: GO:0015887
Synonyms: pantothenate membrane transport; pantothenate transport; vitamin B5 transport
Parent terms: is a monocarboxylic acid transport; is a vitamin transmembrane transport; is a modified amino acid transport; is a carboxylic acid transmembrane transport
